Organism: Mus musculus
Source: Gene Ontology annotations
Aspect: molecular function
Evidence codes: IBA biological aspect of ancestor; IEA electronic annotation; ISO sequence orthology; ISS sequence or structural similarity

Genes annotated directly (2):
- Ppt1 (palmitoyl-protein thioesterase 1): enables, IEA
- Ppt2 (palmitoyl-protein thioesterase 2): enables, IEA; ISS; IBA; ISO

Further genes annotated to more specific terms (13):
- Abhd10 (abhydrolase domain containing 10)
- Abhd12 (abhydrolase domain containing 12)
- Abhd13 (abhydrolase domain containing 13)
- Abhd17a (abhydrolase domain containing 17A)
- Abhd17b (abhydrolase domain containing 17B)
- Abhd17c (abhydrolase domain containing 17C)
- Cln5 (ceroid-lipofuscinosis, neuronal 5)
- Cpt1c (carnitine palmitoyltransferase 1c)
- Desi1 (desumoylating isopeptidase 1)
- Desi2 (desumoylating isopeptidase 2)
- Lypla1 (lysophospholipase 1)
- Lypla2 (lysophospholipase 2)
- Lyplal1 (lysophospholipase-like 1)

GO term: palmitoyl hydrolase activity
Catalysis of a hydrolase reaction that removes a palmitoyl moiety from some substrate.
Identifier: GO:0098599
Parent terms: is a hydrolase activity
Child terms with annotated genes: palmitoyl-(protein) hydrolase activity (14)
